Disease: Amyopathic Dermatomyositis
Species: Homo sapiens
Database: Rat Genome Database disease ontology annotations
Identifier: DOID:9005507
Synonyms: clinically amyopathic dermatomyositis
Parent terms: is a dermatomyositis
Evidence codes: IAGP association of genotype and phenotype; IEP expression pattern

Genes annotated directly (1):
- HLA-DQA1 (major histocompatibility complex, class II, DQ alpha 1): IAGP PMID:15067086; IEP PMID:18671865 | susceptibility, IAGP PMID:8666549
